trichotillomania
Rattus norvegicus, Alliance of Genome Resources disease annotations

An impulse control disorder that involves the uncontrollable plucking of ones hair.

Identifier: DOID:0050587
Synonyms: trichotillomanias; TTM
Parent terms: is a impulse control disorder
Evidence codes: IEA electronic annotation

Associated genes (2):
- Hoxb8 (homeo box B8): implicated via orthology, IEA based on Hoxb8 (Mmu)
- Slitrk1 (SLIT and NTRK-like family, member 1): implicated via orthology, IEA based on SLITRK1 (Hsa)
